Organism: Homo sapiens
Source: Harmonizome dataset GEO Signatures of Differentially Expressed Genes for Diseases
Set type: disease perturbation
Association: gene-disease associations by differential expression of gene following disease perturbation
Measurement: gene expression by microarray

Increased expression (300):
GBF1, MYH9, CDIPT, TTC1, CYP11A1, RPS29, RPS3, SEPTIN9, RPL32, GNB1, DYNC1LI2, HDGF, CLDN5, RPL19, GTF2IRD2, TGFB1, ARF3, ELAC2, PPIL2, HMG20B, GLUD1, MAP3K11, CTSO, EEF1G, ACP2,
RPIA, CCR5, BTBD2, KDM1A, STK24, STK11, ERVH-6, UBE3B, CPE, ST3GAL4, CCDC57, EGR1, RBM8A, HNF1B, CTDSP2, WIZ, KAT6A, USH1C, ARHGAP1, MPRIP, DTNA, ZNF592, YBX1, EML3, TSPYL5,
UCP2, TPT1, MICU1, ZBTB22, ACRV1, TAF15, FLOT1, KLK10, MPO, HDAC4, RNF167, CBR3, MAP2K1, TNFRSF9, TXNIP, ITGA6, CSK, ACTN4, SNTB2, EBP, NACC2, POLR3D, CTDNEP1, TOP6BL, SCCPDH,
TRAF3, ITGA9, TGFB3, AP2B1, IGFBP4, SERPINE1, ATP6V0A2, JAK3, ERBB3, SLC2A2, ABCC4, ADGRE1, ADD1, AMT, CIITA, PF4, LMTK2, WNT10B, S100A7, GNMT, TRIOBP, ETV4, NAAA, ARHGEF5, RPL37A,
FPGS, MFHAS1, CFL1, HNRNPUL1, PIM1, CHST2, CBX5, PIAS3, APOA2, PABPC1, HSF4, CLTA, COL4A1, ZNF124, FADS1, GNAS, PDCD1, S100A10, ZNF609, PTPA, MGP, GSK3B, CELA2A, C1R, TMED9,
UST, NELL1, HYOU1, MYO9B, CDK8, CD9, SUMO2, HEG1, CCNC, ABCA3, BCL2L1, BLTP2, MNT, CXCR3, PRAF2, DNAJC16, ME1, OLFM1, SLC9A1, ARHGAP45, PRKACA, TPGS2, MAD1L1, RPL13, KDM5C,
NHERF1, RPL11, BBS4, CRKL, LSS, PIP4K2A, HIC2, EML2, MITF, ANK3, GFER, HUWE1, GYPE, GNB3, LTB4R, IFNA14, ALDOC, DOCK1, SV2B, PIP5K1C, MOGS, DLST, DISC1, RNF187, SRF,
H1-6, MYO16, FSTL1, PTGDR, VIM, BICD2, XYLB, TLR3, LAPTM4B, DDX11, AGPS, ERG28, RPS8, PON2, IKBKG, GIPC1, RGS11, TERF2, MAP4, AKT3, CELF1, WIPF2, CPS1, GP5, TP53I11,
OR2B6, KHK, ADRA1A, ILF3, PGM1, OGFR, NPC1, ZNF710, SYNM, MYC, MAPKAPK2, LALBA, RPS10, AHNAK2, CELSR3, ASGR1, GP1BA, RPS6KA2, PRPF31, LYZ, PCBD1, PVT1, NRG1, KDELR1, CHST15,
CNNM2, SIGLEC6, DNPEP, ACY1, CTRC, RHOA, TLN1, SLC19A1, SBF1, CSNK2A2, RNPEP, CCDC86, AFF3, RANBP3, NEK9, CDK4, ZFP36L2, CNPPD1, EDC4, STOM, CCR1, WAS, SMARCD1, MSC, ELK1,
NAALAD2, PLAAT3, SOCS3, TUFM, PDXDC1, MGAT5, USF2, GPD1, CDS2, CAV2, CEBPD, ZC3H3, SMARCA4, FGF5, WDR1, YKT6, FLNA, UBE2I, GFI1, PLAGL2, EXOC3, PTPN18, CASK, GABRA2, SLC7A1,
PFKFB1, PARD6B, CYTH2, TCHH, OAZ2, PRKAR2A, ANGPTL7, ANGEL1, OCRL, BICD1, GPX2, FAM131B, HIPK3, TTLL5, OGG1, COL13A1, SMAD3, GABRG2, MAPK8IP1, MAST2, GRP, PTBP1, DUSP3, IER2, RAB11FIP5

Decreased expression (300):
RPL28, RPLP1, RPS19, PRKD2, FAU, MCF2, CELF2, RPS9, PPP1R12B, RPS5, ADAM10, CLN5, HLA-F, CACNG1, CDK2, ZNF337, CD86, ALDH1A1, MPHOSPH6, HLA-DPA1, RPL3, RANBP2, PTPRD, MAGEC1, DDT,
UQCRQ, POLR2F, ALDH3A1, DNMBP, RPS17, COG4, TNPO3, AIP, ECHS1, HUS1, CIB1, SPIB, CLGN, FLT3, ZBTB17, DNALI1, PDE6D, AP2M1, CARS1, MFN1, PCCA, ARF1, ATP6V1C1, EFHD1, RPL10,
GATA2, BUB1, VNN1, KHDRBS2, CTNND1, GRIN2A, EFNA1, DAGLA, PAX4, SCAPER, LST1, NRCAM, SGCE, SRP19, CPQ, SLC3A2, GFOD3P, POLR2J, TMEM94, HLA-DMB, GALR3, LRP4, CAPN3, EWSR1, CLNS1A,
NBAS, YIPF6, PTGDS, GRK1, ADCY1, NR4A3, ZBTB48, AMHR2, RPS3A, SH3GL3, HAL, FGF7, CSNK2A1, PLAU, UBA7, B4GALT6, SULT2A1, OSBPL3, RBMS2, CIB2, WFDC2, PHACTR1, RNASE6, CD33, IGLV6-57,
HSPA4, CLTB, IGHG1, VAMP4, ZNF266, SSR4, ITGB1BP1, TNFRSF13B, IFITM3, CSHL1, C17orf75, POLR2G, ZNF135, POLD4, CTSH, SPTSSA, RPL18, BTG3, PIN4, ATPAF2, GTF3C1, GSTP1, OXSR1, GAPDH, TNFRSF14,
CD72, SORT1, CD68, KCNG1, OMG, RPS25, ABCC9, NDUFB8, ITSN1, APRT, PEX2, CASP7, ERCC6, ATP5PD, SIVA1, NUP88, IRF9, PMF1, FANCC, SYNPO, TTPA, PLCG2, FOXD1, AFDN-DT, PASK,
ENG, SIKE1, GUSBP11, ABCF3, PSD, IFT27, SVEP1, CHKB, SPATA2, RBMXL2, AQP5, CBFA2T2, NPAS2, HLA-DQB1, MAOA, SEC23IP, ORC4, DNM2, FST, STARD13, NPFF, NUCB1, CCR9, RBBP8, IRF6,
FARSA, RPH3A, DLEC1, CNOT8, DLG5, ZNF500, RDH11, TSPAN4, COX4I1, GALT, GIT2, SFT2D2, TCEAL4, ESS2, MAPK3, IDH3A, MED21, AOAH, TOB2, OASL, NUDT1, DLX5, IFNA5, GPX4, ARID5A,
KLF11, SERPINF1, PAX8, NPC2, CNOT4, SENP5, ELOVL2, ESPL1, EAPP, RIF1, MAP4K2, CXCL9, MRE11, TIAM1, CD58, PRPF6, TPM3, RAB3GAP1, SLC67A1, NSF, YJU2, PMP22, DOLPP1, LY6E, SNED1,
P4HA1, DYRK1A, USP4, MYOG, CNP, DNAH17, ZNHIT1, AHCY, ZC3H7B, DNAL4, GRIN2D, SLC30A4, C2CD2, ANP32E, TMSB10, RPL22, UBXN1, TTBK2, BNIP1, IP6K1, ATP6V1F, PRKAB1, GAP43, PALM, PITRM1,
NUAK1, ITIH4, DHPS, CALU, AOC2, FTSJ1, FMO3, TRH, LCMT2, POLA1, MYT1, STARD3, CSTA, RANBP6, SSBP2, ADK, IFT20, TMED1, WIF1, TNK1, SNRPB, NHLH1, SEMA5A, ANKRD28, EXOSC8,
LYPLA2, USPL1, MMP17, MAN1C1, SUPT4H1, FMOD, LHX2, PKP3, SOCS6, RLN1, GRAP, KIR3DL3, GNG5, SPOUT1, CASP10, HLA-DOA, NPRL2, TRAPPC2B, P2RX5, GLDC, CALML3, STRA13, ASGR2, HMGN2, TLL2

Set: PTSD - Post-traumatic stress disorder_Peripheral blood mononuclear cell_GSE860
Study: GSE860
Link: http://www.ncbi.nlm.nih.gov/geo/query/acc.cgi?acc=GSE860
